microRNA set: early endosome to recycling endosome transport (GO:0061502)
Species: Homo sapiens
Database: miEAA, GO Annotations indirect mature

microRNAs (38):
hsa-miR-106a-5p, hsa-miR-106b-5p, hsa-miR-155-5p, hsa-miR-17-5p, hsa-miR-1914-5p, hsa-miR-193b-3p, hsa-miR-20a-5p, hsa-miR-20b-5p, hsa-miR-218-5p, hsa-miR-2355-3p, hsa-miR-302a-3p, hsa-miR-302b-3p, hsa-miR-302c-3p, hsa-miR-302d-3p, hsa-miR-302e, hsa-miR-31-5p, hsa-miR-32-5p, hsa-miR-320a-3p, hsa-miR-372-3p, hsa-miR-373-3p, hsa-miR-499a-3p, hsa-miR-499b-3p, hsa-miR-519d-3p, hsa-miR-520a-3p, hsa-miR-520b-3p,
hsa-miR-520c-3p, hsa-miR-520d-3p, hsa-miR-520e-3p, hsa-miR-520f-3p, hsa-miR-526b-3p, hsa-miR-548az-5p, hsa-miR-548t-5p, hsa-miR-615-3p, hsa-miR-636, hsa-miR-676-3p, hsa-miR-92a-3p, hsa-miR-92b-3p, hsa-miR-93-5p
